Organism: Mus musculus
Source: miEAA, NPInter mature

microRNAs (2):
mmu-miR-877-5p, mmu-miR-6901-5p

microRNA set: NONMMUG017876
